Organism: Gallus gallus
Source: Gene Ontology annotations
Aspect: molecular function
Evidence codes: IBA biological aspect of ancestor; IEA electronic annotation; TAS traceable author statement

Genes annotated directly (2):
- GART (phosphoribosylglycinamide formyltransferase, phosphoribosylglycinamide synthetase, phosphoribosylaminoimidazole synthetase): enables, TAS; IEA; IBA
- GARTL (phosphoribosylglycinamide formyltransferase, phosphoribosylglycinamide synthetase, phosphoribosylaminoimidazole synthetase like): enables, IEA; IBA

GO term: phosphoribosylamine-glycine ligase activity
Catalysis of the reaction: 5-phospho-D-ribosylamine + ATP + glycine = N(1)-(5-phospho-D-ribosyl)glycinamide + ADP + 2 H+ + phosphate.
Identifier: GO:0004637
Parent terms: is a ligase activity, forming carbon-nitrogen bonds
